regulation of protein neddylation
Xenopus tropicalis, Gene Ontology annotations

Any process that modulates the frequency, rate or extent of protein neddylation.

Identifier: GO:2000434
Synonyms: regulation of RUB1-protein conjugation
Parent terms: is a regulation of protein modification by small protein conjugation or removal
Regulates: regulates protein neddylation
Child terms with annotated genes: negative regulation of protein neddylation (1); positive regulation of protein neddylation (3)
Aspect: biological process
Evidence codes: ISS sequence or structural similarity

Genes annotated directly (1):
- dcun1d3 (DCN1, defective in cullin neddylation 1, domain containing 3): acts upstream of or within, ISS

Further genes annotated to more specific terms (2):
dcun1d1, dcun1d2
